GO term: response to pheromone
Species: Dictyostelium discoideum
Database: Gene Ontology annotations
Description: Any process that results in a change in state or activity of a cell or an organism (in terms of movement, secretion, enzyme production, gene expression, etc.) as a result of a pheromone stimulus.
Identifier: GO:0019236
Synonyms: pheromone response
Parent terms: is a response to chemical
Aspect: biological process
Evidence codes: IEA electronic annotation

Genes annotated directly: involved in, IEA (6):
- DDB_G0291340 (hypothetical protein)
- DDB_G0284821 (hypothetical protein)
- DDB_G0284819 (hypothetical protein)
- DDB_G0274863 (hypothetical protein)
- DDB_G0285941 (hypothetical protein)
- DDB_G0278213 (hypothetical protein)
